Gene list: cellular protein modification process (GO:0006464)
Species: Saccharomyces cerevisiae
Database: YeastEnrichr library GO Biological Process 2018
Set type: genes annotated to a Gene Ontology biological process

Genes (66):
ALG1, ALG3, ALG6, ALG9, ATE1, ATG1, ATG10, ATG18, ATG21, ATG4, BET2, BPL1, CAK1, CBK1, CDC14, CDC15, CDC28, CDC5, CDC7, CKA1, CKA2, CLA4, DBF20, DUN1, GAB1,
GIN4, GIP2, GLC7, GTT1, HAL5, HOG1, HUB1, KDX1, NTA1, NUS1, PHO85, PKH2, PKH3, PPH21, PPH22, PPQ1, PPS1, PPT1, PPT2, PSK1, PSK2, PSY2, PSY4, PTK1, PTK2,
RAM1, REF2, RIO1, RTS1, SAK1, SGV1, SIW14, SNF1, SNF4, SSN3, SWE1, TOS3, VPS15, YAK1, YND1, YPL150W
